EZR
Homo sapiens, miEAA, miRTarBase mature

microRNAs (23):
hsa-miR-149-5p hsa-miR-4766-5p hsa-miR-4294 hsa-miR-186-5p hsa-miR-328-3p hsa-miR-92a-3p hsa-miR-6730-3p hsa-miR-183-5p hsa-miR-3660 hsa-miR-1180-3p hsa-miR-25-3p hsa-miR-184 hsa-miR-615-3p hsa-miR-18a-5p hsa-miR-1257 hsa-miR-205-5p hsa-miR-6719-3p hsa-miR-6818-5p hsa-miR-4526 hsa-miR-3677-5p hsa-miR-222-3p hsa-miR-3622b-5p hsa-miR-204-5p
